TG(18:1(11Z)/16:0/20:4(8Z,11Z,14Z,17Z))
Homo sapiens, Harmonizome dataset HMDB Metabolites of Enzymes

Link: http://www.hmdb.ca/metabolites/HMDB49130
Set type: metabolite
Association: protein-metabolite associations by manual literature curation
Measurement: association by literature curation

Genes (34):
- APOE (apolipoprotein E)
- MOGAT1 (monoacylglycerol O-acyltransferase 1)
- CEL (carboxyl ester lipase)
- APOA4 (apolipoprotein A4)
- LIPC (lipase C, hepatic type)
- DGAT1 (diacylglycerol O-acyltransferase 1)
- MTTP (microsomal triglyceride transfer protein)
- CES1 (carboxylesterase 1)
- PNPLA3 (patatin like domain 3, 1-acylglycerol-3-phosphate O-acyltransferase)
- PNPLA4 (patatin like domain 4, phospholipase and triacylglycerol lipase)
- P4HB (prolyl 4-hydroxylase subunit beta)
- LIPA (lipase A, lysosomal acid type)
- DGAT2 (diacylglycerol O-acyltransferase 2)
- LIPE (lipase E, hormone sensitive type)
- CD36 (CD36 molecule (CD36 blood group))
- CPT2 (carnitine palmitoyltransferase 2)
- LIPG (lipase G, endothelial type)
- APOB (apolipoprotein B)
- MGLL (monoglyceride lipase)
- PNLIPRP2 (pancreatic lipase related protein 2 (gene/pseudogene))
- PLB1 (phospholipase B1)
- CETP (cholesteryl ester transfer protein)
- PNLIP (pancreatic lipase)
- APOC3 (apolipoprotein C3)
- LPL (lipoprotein lipase)
- APOA5 (apolipoprotein A5)
- SLC27A1 (solute carrier family 27 member 1)
- LIPF (lipase F, gastric type)
- APOA1 (apolipoprotein A1)
- MOGAT2 (monoacylglycerol O-acyltransferase 2)
- CPT1B (carnitine palmitoyltransferase 1B)
- CPT1A (carnitine palmitoyltransferase 1A)
- PNLIPRP1 (pancreatic lipase related protein 1)
- MOGAT3 (monoacylglycerol O-acyltransferase 3)
